NFYA (nuclear transcription factor Y subunit alpha)
Homo sapiens, ChEA3, ReMap ChIP-seq library

Content: genes near the strongest ChIP-seq peaks of the factor, merged over experiments

Putative targets (1448):
H2AC4 H3C2 H4C2 H3C4 H2AC7 H2BC7 H4C1 H4C5 H2BC3 H3C1 H3C3 IGFLR1 H2BC8 PSENEN H2AC8 U2AF1L4 LTBP4 H4C4 LIN37 H1-1 CIC H3C6 KMT2B SHKBP1 DDA1
ABHD8 H1-2 BORCS6 ABCA7 TMEM107 SNORD118 HSPB6 PROSER3 SWSAP1 ERF H1-3 MRPL34 PTOV1-AS2 TBC1D17 VAMP2 FLAD1 MIR4258 CKS1B PNKP SHC1 AKT1S1 PER1 MIR4749 H2BC6 PTOV1-AS1
PTOV1 ZBTB32 PRR19 PTMA EEF2K EPOR ECSIT PAFAH1B3 MIR1244-1 CIRBP H2AC11 H2BC11 MIDN PIGO PPM1N H4C6 ZNF653 GSK3A LENEP RTN2 STOML2 H2AX H4C9 RN7SL833P CNN2
H2BC5 H2BC12 H2AC12 ERCC1 CIRBP-AS1 MIR3143 C2CD2L FANCG PPP1R14B H1-4 USHBP1 PYGO2 MZF1-AS1 UBE2M CNN1 MZF1 AURKB CFL1 FKBP2 PLPPR2 ANKLE1 PLCB3 TMEM14C ZBTB7B ATP5F1D
MIR7974 HMBS TLCD1 NEK8 DBP MAST3 MUS81 DPAGT1 IL12RB1 SERTAD3 TECR EFEMP2 ANO8 RN7SL385P GTPBP3 ZNF584 SNORD4B LINC02560 SNORD42A EDF1 NAIF1 SLC25A25 GET3 RHOF VASP
MIR4754 IL11RA TRIR PIH1D1 SLC33A2 CHMP2A RPS5 H2BC17 SNORD4A H2AC17 H3C12 ALDH16A1 LINC01089 RECQL4 LRRC14 CA11 HNRNPA1 CBX5 SETD1B RNF225 CTSW TNPO2 SERTAD1 LGALS1 FAM174C
RNU6-2 FOSB SNORD42B ETFB TMEM259 MIR5188 UBC MIR6883 VCP RPUSD2 ZNF689 PBXIP1 RPL23A H4C7 MIR4750 NRL TLE5 ZNF785 ATP5IF1 GALT CBARP SIGMAR1 FBXL19-AS1 FBXL19 ZNF837
FITM1 FIBP DCAF11 VEGFB PSME1 DNAJC4 RAB34 ZNF48 GPR137 ST6GALNAC4 PDXP FLT3LG VSIG10L BABAM1 RAB5B PMEL PPP1R15A EMC9 CLDND2 ODAD1 RNU7-26P CCDC85B H3C7 GPT ORAI3
CCDC32 EMP3 TUT1 ZNF628 MTA2 MIR639 ELOF1 ARAF ZNF627 TRPT1 MYL11 BAD RAB11B H2BC9 MIR4999 DNAJB1 LINC01971 NUDT22 RAB11B-AS1 H3C10 PIP5KL1 TOR2A TBC1D10B H2AC13 H2AC6
H2BC13 H2BC4 RNU6-927P POLR3GL ANKRD34A MIR6807 CDK2 MIR7703 KLC3 NFE2 PLEKHA4 COPZ1 TMEM143 DNAJC8 CYSRT1 RAB4B RAB4B-EGLN2 SYNGR4 SH2D3C EML3 RNF224 ROM1 SDF2L1 GIPC1 ARHGAP33
ST6GALNAC6 CREB3L3 PRR14 AP4M1 ATOSB RNU7-1 MCM7 POLR2G TAF6L ISOC2 MIR6737 C12orf57 PPOX TMEM88 MNT SLC34A3 RNF208 HOOK2 CREB3L4 MAMDC4 SLC17A7 RBM42 TMEM205 DNASE2 H2AC14
H2BC14 SLC39A1 CKM RNF31 RAB3D TRAF4 EML2 TMEM14B NOL12 CDKN2D PTPN6 RN7SL364P ZBTB3 B4GALT3 KRI1 PSME2 PHPT1 ZNF688 SNORD41 NKG7 TRAF2 H4C13 NAT14 LRRC24 CCL27
ARHGAP45 CRTC2 MALAT1 LIX1L SESN2 RN7SL836P H3C11 ERAL1 C19orf73 KLF1 PPFIA3 FAM222B CYB5D1 SIX5 TXNIP TMEM145 DNAAF3 MIR6800 GCDH B3GAT3 ESRRA EXOSC2 ESYT1 SEPTIN1 ZC3H10
MPV17L2 ZNF213-AS1 LMBR1L CDCA3 LAMTOR1 USP5 KDM6B MIA MIA-RAB4B LSM4 RPL18 ZNF324 ZNF77 EEF2 TUBB4B RPL13A SPHK2 KCNK4 ADAMTSL5 SETD1A HINFP MIR3189 STX5 ZNF771 RPL41
CNPY4 ZNF213 MRPL12 TAF6 GPR84 PEDS1 CATSPERZ PEDS1-UBE2V1 WDR74 RNU2-2 PNPO ARID3C ATRIP SP2-AS1 FTL H1-5 TLE2 LIN7B PROCA1 GDF15 ZNF446 DM1-AS CCDC116 H4C11 SSC5D
RITA1 DDX54 MIR451A MAF1 GPR108 TRIP10 FMC1-LUC7L2 MIR144 MLXIP USP21 GIPR CCDC159 MIR4732 DPM2 SNORD37 CCDC51 MIR6791 TMA7 C8orf82 SNORD32A TMEM179B TULP2 MIR301B TMED1 BEST2
C19orf38 AIP H2AC16 MIR130B FCHO1 HAUS5 NDOR1 TMEM203 SNORD33 ZNF324B LUC7L2 TPRN PIM2 GYS1 RUVBL2 CDK9 WDR97 NUCB1 SNORD34 ZNF789 MIR6786 MIR3960 SHARPIN H4C12 MIR24-2
SNORD35A MIR4479 RN7SL513P MIR27A SLC25A10 TRIM28 EML2-AS1 MIR23A TRMT112 PRDX5 PCNA YDJC DHH ATN1 LRRC25 ATG9B MBLAC1 CDS2 MIR106B ETV2 MARCHF2 H2BC15 MIR93 SLC25A35 H2AC15
SUOX FMC1 RN7SL525P MIR25 PIP4P1 MIR6748 COASY MIR642A PGPEP1 GRN AJM1 CYB5B CALR PRKACA C3 RN7SL619P PCSK4 REEP6 YIF1A NICN1 ZNF132 MLX TNNI3 SFXN3 PDZD7
ARL16 COTL1 SACK1E LSM10 FBRS RAB3A MIR1908 SYT5 MIR1238 TMEM230 FBXW9 ZNF263 CTF1 PPP1R3E LINC00921 DMPK ABCB8 MIR6752 ANAPC15 ELAVL3 HGS ZNF672 TMEM223 RNU6-950P CBX8
RNA5SP203 MIR330 TMEM151A HSD17B1 RNU4-27P HOMEZ NDUFS2 RFX1 MIR6515 SLC35A2 MIR6514 BCL2L2 WDR81 TMEM141 RNU7-140P PRR7-AS1 EEF1G ZNF526 COX6B1 MIR22HG TPI1 PRR7 HDGFL2 PTRH1 BCL2L2-PABPN1
ZDHHC12 DEDD2 SCARB1 CD248 VPS11 TERF2 GRPEL1 RPS11 FARSA CD37 FOXC2 RAD23A PITPNM1 KANK3 BORCS8-MEF2B PNP RFXANK JMJD8 BCL7C TUSC2 BORCS8 ADAMTS4 DCTN3 SRF ACOT8
ZSWIM3 FOXC2-AS1 CIMIP2A EIF1 TM7SF2 MED25 FLYWCH2 MIR22 MOSPD3 CHCHD1 LAMTOR4 FUZ AKR1D1 CREB3L2 TANGO2 MIR320E ANGPTL4 ARVCF SS18L2 ENO2 TNFSF9 GNA11 RNA5SP433 MKNK2 MATCAP1
AMN1 CDK2AP2 COPS6 CCDC183 ZNHIT2 FARSA-AS1 ACTB ZSWIM8 SLC25A39 HYAL2 SCRT1 MEF2B FOSL1 LRRC23 SNORD35B MIR762 LRCH4 SLC52A2 DCAF15 PCOLCE-AS1 LINC00324 TIPE1 JTB CATSPERQ MAMSTR
NFATC2IP PCOLCE APEX1 MIR6794 STUB1 OSGEP GANAB NOL3 ABL1 PRR15L RN7SL560P HSPB1 DENND4B TUBA1B CDC34 STK40 TROAP FOLR3 RANGRF WDR24 KDM3B ARHGEF15 FLYWCH1 RNU6-1337P KLF16
C19orf81 PKN3 HYAL3 LINC01766 NAA80 TLCD2 PODNL1 DCXR SAMD1 FGF22 RAC3 TPGS1 MIR5695 SYCE2 RNU6-118P UFC1 ACTR1A TCP1 PRX MRPL18 CCDC9 MRPL49 HOXB6 MTHFSD HOXB3
FBXO24 EFNA4 LINC01271 FAU KNL1 PDE4A MIR4658 HEXIM1 DAPK3 SNORA80C CDC37 BAX AMT EFNA2 HSF4 NUMA1 UPK1A-AS1 FBXL6 BRMS1 TRAPPC14 RALGDS C19orf67 RWDD2B C1QL4 STPG3
SUFU HYAL1 POFUT4 RN7SL744P POLRMT IFI30 PRKD2 NXF1 RHBDL1 FAM171A2 QPCTL CENPM SNRPD2 FBXL16 ZCWPW1 PSMC3IP EFNA3 MEPCE MIR6793 LRTOMT SH2D3A TYK2 CDC25C FERMT3 STPG3-AS1
ZBTB45 APOC1 UBE2V1 NAGLU C19orf25 SNORA29 RIN1 CENPX MIR150 NELFB HSD17B14 LRRC45 SIN3A INTS5 ZNF394 ALDH4A1 COPS7A AGBL5-AS1 PPP1R35 ZNF358 DMWD MIR6747 GADD45GIP1 ZNF57 B4GAT1
SNX32 GNB3 SNORD22 ARL6IP6 PRPF40A SPACA4 PCK2 RABL6 TNNT1 RBM23 PRMT5-AS1 ATP5MF CYC1 KAT8 ATP5PD RNA5SP383 ATP5MF-PTCD1 PLK5 ZSWIM1 BCKDK MIR148B PTCD1 MVB12A NR2F6 BISPR
BST2 ERCC2 PITPNC1 TTC16 RASSF1-AS1 PLCD3 HOXC8 ZNF205 MRTFA PA2G4 SNORD30 IFRD2 TRADD BLVRB APOE SIVA1 FOXL1 CCDC183-AS1 MEN1 DCTPP1 RHOT2 HGH1 CGB2 DKKL1 ASF1B
ZNF436-AS1 FBXL8 CD63 HOXB8 MIR1181 RN7SL573P MIR1199 HOXC-AS1 FOS ACBD4 USP16 SHISA7 RASIP1 ATG4D EHD1 WDR90 UPK1A SPTBN4 FAM53C NIPAL3 REXO1 RNU6-1238P GPR32 SNORD28 RNF181
SSNA1 HOXC4 ZNF436 TEAD2 DGAT1 SNORA20 CGB1 ANAPC2 MXD3 TMEM245 CNIH2 METRN ACTMAP TIMM17B INAFM1 PABPN1 PDP2 MIR200CHG PQBP1 SNORD27 SCYL1 SPSB2 NTN5 NR4A1 ARID1A
MISP3 ZFAND2A EXOC3L1 DPH2 SNRPA LTN1 MIR6751 NR1D1 SNORD26 ARRB2 MEFV PRCD MIR200C C11orf98 MIR192 ZKSCAN5 GMPR CSKMT TMEM134 HJV MIR194-2 SNORD25 IKZF4 SNORA57 AP2S1
GATAD2A ZSWIM4 CENPH CD2BP2 SNHG1 MIR141 ZNF764 SLC3A2 STPG1 KCTD2 ARHGEF19 MIR4517 CDC42BPG TMEM160 IRF9 NKTR KLF9 ADAM15 SOD2-OT1 MIR6799 FCGRT AP1M2 THRA WFIKKN1 ELK1
MIR194-2HG BCAT2 HEXIM2 ZNF3 ZNF556 ARRDC2 MT-TG WBP1 MT-ND3 PLXNB1 MT-TR MT-ND4L MT-CO3 MT-ND4 H3C8 RHOA NFE2L1 SNORA63C LINC01977 RNF126 MT-ATP6 ARL5C MT-ATP8 MT-TK MED24
SNAPIN CCDC88B MT-TH RNU2-62P MT-TS2 MT-TL2 MT-ND5 MT-CO2 RNU6-362P MT-TD MT-TS1 MCRIP2 OCEL1 METTL26 SEC22C BRME1 RHEBL1 TCTA NOSIP BTN3A2 MORN3 PRR12 CC2D1A ZP3 VMA22
AGBL5-IT1 MT-CO1 MT-TY MT-TC MT-TN PEX11G MT-TA E2F4 DNAJC22 MT-TW GAL3ST4 IMP4 TREX1 EGLN2 H1-6 OXLD1 FADS1 ZNF784 NAE1 MIR7155 MT-ND2 H2BC10 MT-TM MT-TQ MT-TI
CGB7 PAN2 NOS3 HIRA IL23A TMEM221 PIAS4 LINC01841 MIR6872 TBC1D10C MT-ND1 RASSF1 CARS2 C22orf39 CDK5RAP3 MT-TL1 UXT-AS1 CHD8 MCOLN1 DCST1-AS1 RFX5 PXMP4 MIR1290 NAB2 ZNF865
SNHG9 BTN2A2 SNORA78 CUL9 PDK2 RN7SL693P NEK7 ZMYND10-AS1 RPS2 IER2 NEMP1 UXT STX10 PPP1R16A VKORC1 CCDC137 SAP25 ATP6V0B SH3BP1 SYVN1 HOXB5 FPGS HNRNPL DOC2A FIMP1
SPATA2L RNF151 MILIP MIR6798 DDOST MAFG ZNF385A ING1 NR2C2AP RUNDC3A-AS1 CGB3 MIR4292 DACT3 MT-ND6 ACP5 TIMP1 MT-TE MT-CYB SH3BP5L SLC25A19 H4C3 VAV1 DNMT1 S1PR2 MYDGF
PRRG2 IZUMO1 MIR4322 KLHL24 CGB8 PIEZO1 SEMA3B AP2A1 MT-RNR2 MRPL4 SEMA3B-AS1 MT-TV MTFR1 HOXC-AS2 CGB5 CDT1 MIR3124 SMARCD2 MIR6851 INO80B-WBP1 FIZ1 HYOU1 PIM1 AIRIM RND1
DAND5 SMIM7 INO80B CYTH2 DERL1 ACAT2 MOGS CDCA8 TBL3 AGBL5 METTL27 GZMM VPS18 TOB1-AS1 USP39 LAPTM5 PIF1 LIM2 ILF2 ENTPD2 SPAG7 KMT5C DDX23 RDH5 AHNAK
ZNF524 MIR3188 CELA2B MIR6750 SNORA64 HMGN1 MT-TT SPRYD3 TMEM150A LINC01273 RABEP2 PGP TBC1D31 ZNF414 MT-TP PHF23 FEM1A HINT2 UQCC3 NPDC1 DHPS MT-RNR1 DDIT4 LSMEM2 RBM14
TOB1 CARNS1 DACT3-AS1 RBM14-RBM4 MT-TF MAP4K2 PELP1 MEF2D LHB TLCD3B DDX39A JUND ZNF687 ZBTB46 TTC9C SNORA10 NOL6 RLN3 CEP131 SIRT7 TEPSIN FOXH1 GABARAP SPACDR RAB13
TMEM256 TMEM8B RNU6-103P TMEM256-PLSCR3 SNX11 NDUFAF8 GFY GREP1 NPB RNU6-841P LMAN2 ELOVL1 SCARNA12 ALYREF RTBDN ID1 NDUFA7 PLXDC1 FCER1G ZNF692 TMEM38A DPF1 DVL2 ARMC1 MIF4GD
PRMT5 CRIP1 TEDC1 MAZ PDIK1L TMEM161A UBXN6 GARNL3 NLGN2 NXNL1 CUL7 ATXN7L3 RPS28 PTH2 GPX4 CD74 BTN3A1 RNU4-39P PMVK ZNF580 SLC27A1 DYRK1B SNAI3-AS1 SPATA25 PYCR1
C11orf86 PCYT2 RAD51B SYT3 MVD MIR6749 TAFAZZIN ZNF774 ANAPC11 MRPL2 B3GNT3 HNRNPUL2-BSCL2 MIR6864 DNASE1L1 CTNNBIP1 HNRNPUL2 DNM2 SSBP4 C12orf76 CBX1 DDIT4-AS1 MIR638 RPP25L RBM8A ZNF581
IL27RA VAMP5 RN7SKP17 HSP90AB1 MIR6865 FDXR ZNF775 RNF40 TSKS NANOS3 LBHD1 PKMYT1 TOMM40 MEIOSIN CREBRF MIR6734 SNORA70 C19orf84 YWHAG AK1 BRICD5 CFAP119 CELA2A SIRT2 NTF4
NFKBIB RHOC OR2B2 PTPN18 AQP3 ANTKMT MAST1 TMEM218 PPP1CA ZBTB26 PPIL2 RNA5SP473 MIR6782 GPC2 BTG2 BTG2-DT HOXC9 KAT7 ZNF500 COPZ2 ZFYVE26 HMG20B SNRNP70 LIX1L-AS1 RNU6-782P
HCN2 SAXO5 STAG3 MIR3193 DLL4 BAHCC1 SPAG8 BSG FAM117A DCST2 SP1 DCST1 FBXO46 ATG9A KCNA7 ATP8B3 ANKZF1 RN7SL390P GDF11 SUMO2 TRIOBP C21orf58 MED26 MIR152 ADGRE5
PCNT BTBD2 EEIG1 BACC1 PRRT2 CDC20 MIR4690 RRM2 TXNDC2 CLIC4 NXT1 FAM32A TMEM150B CARM1 CTSA NDUFB10 RUNDC3A C20orf181 UBE2I ARHGDIA PHF1 B4GALT2 JPT1 ITGA7 BLOC1S1
APOA2 NBR1 HDAC11-AS1 HDAC11 BRCA1 KPNB1 SIPA1 PORCN FUT7 TGFB1I1 H2BC26 TMEM183A PPM1D BAIAP2-DT NOXO1 GFER ZNF497 ABCA2 BAIAP3 H2AC25 HAPLN2 KANK2 ABHD14A-ACY1 BAIAP2 YJU2
PSMD12 MFSD12 IRF3 HFE GPS1 TOMM40L RABGAP1 ACY1 SLC6A16 PHB2 ABHD14B MYADML2 ZMYND8 MIR195 CCNB1 MRPL53 NEURL2 CHTOP TLE6 H4C8 SNHG19 SLC25A25-AS1 EMG1 MIR497 PCBP4
PRMT1 RAB40C IER5L TRAF7 SNORD60 DHX34 PKN1 NFYC-AS1 MIR4666A BCL2L12 RFNG PLEKHG2 ACBD7 ATF4 GMFG SAMD4B TOB2 E4F1 SPC24 H2AC21 RNASEK-C17orf49 BOLA1 ELP5 LINC02908 LINC01431
BCL7B ALKBH6 RN7SL708P LMTK3 RNASEK ARMC5 HOXC5 NFYC RNU6-781P ALOX12-AS1 RNU6-1088P MIR497HG CUTA MIR4530 MIR1909 AGRN KCNG4 LZIC NMNAT1 HNRNPR CCDC194 E2F1 SETD5 H2AC20 VPS9D1-AS1
ACP4 SIRT6 RNU6-453P ABHD17A CBX2 COXFA4L2 CTDNEP1 LINC01220 TFAP4 ATG2A P4HB NUCB1-AS1 RHPN1 SAPCD2 H2BC21 PNRC2 UBR2 LRFN1 CIB3 SEPHS2 ZFP36 RPL3L ATG101 HJURP PHKG2
RHPN1-AS1 PTGER1 FTSJ3 CNPY2 PPP2R5B MIGA2 RAB1B TBC1D22B CPLANE2 PPP1R7 SNAI3 PDE6G FADS2 OST4 ZNF552 TNRC6B OXSR1 IL2RB STAP2 PTBP1 TMEM258 MAP2K2 PASK
